# PSMD10

Organism: Homo sapiens
Source: miEAA, miRTarBase mature

microRNAs (6):
- hsa-miR-877-3p
- hsa-miR-214-3p
- hsa-miR-122-5p
- hsa-miR-505-3p
- hsa-miR-320a-3p
- hsa-miR-605-5p
